Rippling muscle disease ORPHA:97238
Homo sapiens, Enrichr library Orphanet Augmented 2021

Set type: genes associated with a disease
Resource: http://www.orphadata.org/

Genes (101):
- ABRA (actin binding Rho activating protein)
- ACTA1 (actin alpha 1, skeletal muscle)
- ACTC1 (actin alpha cardiac muscle 1)
- ACTN2 (actinin alpha 2)
- ADPRHL1 (ADP-ribosylhydrolase like 1)
- ANKRD2 (ankyrin repeat domain 2)
- APOBEC2 (apolipoprotein B mRNA editing enzyme catalytic subunit 2)
- ART1 (ADP-ribosyltransferase 1)
- ASB10 (ankyrin repeat and SOCS box containing 10)
- ASB11 (ankyrin repeat and SOCS box containing 11)
- ASB15 (ankyrin repeat and SOCS box containing 15)
- ASB5 (ankyrin repeat and SOCS box containing 5)
- C10orf71 (chromosome 10 open reading frame 71)
- CACNA1S (calcium voltage-gated channel subunit alpha1 S)
- CACNG1 (calcium voltage-gated channel auxiliary subunit gamma 1)
- CASQ2 (calsequestrin 2)
- CAV3 (caveolin 3)
- CAVIN4 (caveolae associated protein 4)
- CFL2 (cofilin 2)
- CHRNA1 (cholinergic receptor nicotinic alpha 1 subunit)
- CHRND (cholinergic receptor nicotinic delta subunit)
- CKM (creatine kinase, M-type)
- CKMT2 (creatine kinase, mitochondrial 2)
- COX6A2 (cytochrome c oxidase subunit 6A2)
- CSRP3 (cysteine and glycine rich protein 3)
- DES (desmin)
- DHRS7C (dehydrogenase/reductase 7C)
- DUSP29 (dual specificity phosphatase 29)
- FNDC5 (fibronectin type III domain containing 5)
- HJV (hemojuvelin BMP co-receptor)
- HRC (histidine rich calcium binding protein)
- HSPB3 (heat shock protein family B (small) member 3)
- IDI2 (isopentenyl-diphosphate delta isomerase 2)
- JPH2 (junctophilin 2)
- KBTBD13 (kelch repeat and BTB domain containing 13)
- KLHL30 (kelch like family member 30)
- KLHL31 (kelch like family member 31)
- KLHL38 (kelch like family member 38)
- KLHL40 (kelch like family member 40)
- KLHL41 (kelch like family member 41)
- LBX1 (ladybird homeobox 1)
- LDB3 (LIM domain binding 3)
- LMOD2 (leiomodin 2)
- LMOD3 (leiomodin 3)
- LRRC14B (leucine rich repeat containing 14B)
- LRRC30 (leucine rich repeat containing 30)
- LRRC39 (leucine rich repeat containing 39)
- MSTN (myostatin)
- MYADML2 (myeloid associated differentiation marker like 2)
- MYF5 (myogenic factor 5)
- MYF6 (myogenic factor 6)
- MYH1 (myosin heavy chain 1)
- MYH2 (myosin heavy chain 2)
- MYH6 (myosin heavy chain 6)
- MYH7 (myosin heavy chain 7)
- MYH8 (myosin heavy chain 8)
- MYL1 (myosin light chain 1)
- MYL11 (myosin light chain 11)
- MYL2 (myosin light chain 2)
- MYL3 (myosin light chain 3)
- MYLK2 (myosin light chain kinase 2)
- MYMK (myomaker, myoblast fusion factor)
- MYO18B (myosin XVIIIB)
- MYOD1 (myogenic differentiation 1)
- MYOG (myogenin)
- MYOM3 (myomesin 3)
- MYOZ1 (myozenin 1)
- MYOZ2 (myozenin 2)
- MYPN (myopalladin)
- NMRK2 (nicotinamide riboside kinase 2)
- NRAP (nebulin related anchoring protein)
- NT5C1A (5'-nucleotidase, cytosolic IA)
- PDLIM3 (PDZ and LIM domain 3)
- PITX3 (paired like homeodomain 3)
- PPP1R3A (protein phosphatase 1 regulatory subunit 3A)
- PRKAG3 (protein kinase AMP-activated non-catalytic subunit gamma 3)
- RPL3L (ribosomal protein L3 like)
- RPL7P3 (ribosomal protein L7 pseudogene 3)
- SGCA (sarcoglycan alpha)
- SGCG (sarcoglycan gamma)
- SLN (sarcolipin)
- SMCO1 (single-pass membrane protein with coiled-coil domains 1)
- SMPX (small muscle protein X-linked)
- SMYD1 (SET and MYND domain containing 1)
- SRL (sarcalumenin)
- SRPK3 (SRSF protein kinase 3)
- STYXL2 (serine/threonine/tyrosine interacting like 2)
- SYNPO2L (synaptopodin 2 like)
- SYPL2 (synaptophysin like 2)
- TCAP (titin-cap)
- TNNC1 (troponin C1, slow skeletal and cardiac type)
- TNNI1 (troponin I1, slow skeletal type)
- TRDN (triadin)
- TRIM54 (tripartite motif containing 54)
- TRIM55 (tripartite motif containing 55)
- TRIM63 (tripartite motif containing 63)
- UNC45B (unc-45 myosin chaperone B)
- VGLL2 (vestigial like family member 2)
- XIRP1 (xin actin binding repeat containing 1)
- XIRP2 (xin actin binding repeat containing 2)
- YIPF7 (Yip1 domain family member 7)
